Transcription factor: PDX1 (pancreatic and duodenal homeobox 1)
Species: Homo sapiens
Database: ChEA3 tissue library, liver
Content: genes co-expressed with the factor in samples of this tissue

Co-expressed genes (300):
PCSK1, SLC26A9, INSL4, UNC5D, MOS, RP11-248B24.5, WI2-2373I1.1, SPOCK2, SLC6A3, CXCL16, TCN1, CDHR2, MUC5B, C5AR2, GPX3, RP11-299H22.4, POLR2C, RP11-299H22.3, CPLX2, MBOAT4, SPIRE2, MUC2, FA2H, SLCO1C1, GGT1,
ONECUT3, PAK3, TACC2, CDH17, DNER, USH1C, SHISA3, CTD-2108O9.4, MROH1, MROH3P, PRKACA, CYBA, CSGALNACT1, SDCBP2, C10orf90, ASPHD1, LRPAP1, AGA, MUC5AC, ZMYND15, RP11-405A12.1, TMEM163, RASD1, FAM167A, ATP6AP1,
GPR108, GOLM1, SLC44A3, SEZ6L2, TNRC6C, CLN3, EPCAM, KCNC2, KCNK9, SCGB1D2, FAM163A, TRIM31, SOX14, TRIM8, PDE9A, ATP1B1, RP11-359P18.7, POLR3GP1, AHCYL2, TCTN3, CHST8, NECTIN2, TMEM9, LYPD1, MUC13,
SUMF2, CTB-134H23.3, TAFA5, GNPTG, DOK4, S100P, ADGRG5, ANXA13, CASTOR3P, ENTPD6, CRYM, MYRF, NANOGP7, IRF4, CATSPERB, WDR13, CDIPT, RP11-88L20.1, GLYATL1P4, CLDN7, INAVA, ARHGAP36, NKX1-2, GRAMD4, VSIG1,
ABHD12, GCNT3, RAP1GAP, CLEC18B, TSPAN13, MTATP8P1, PRSS16, MCU, PLOD3, MAFK, NRG2, EPS8L3, BCAP31, ECEL1, CD24, TMEM125, SMPDL3B, TJP3, KLF5, DIO2, RAB25, BUD23, COMTD1, ACKR3, SPINT1,
GABRB3, ARF1, ARHGEF16, AC000095.9, KLHL29, ARPP21, ZNF467, SLC35A2, CRACR2B, PRR15L, RP11-779O18.4, SGSM3, PLEKHH1, FKBP11, PLCXD1, CDX2, AC098828.3, SCX, SLC33A2, KDF1, EMC10, NOVA1, LMAN2, GBA2, FCSK,
SDHAP3, NPY5R, DUOX2, P4HB, IL17REL, CA9, CLCN2, HES4, NOL3, DACT2, GLP1R, GGTLC5P, TMED9, ZFYVE27, CTNND2, RP11-310A13.2, LYPLA2, RP5-1187M17.10, CDS1, ATP6V0C, BCAS1, FUCA2, MMP15, MEP1A, CA12,
PRSS8, SLC16A14, ADSS1, TESC, CLDN18, CPE, NKX2-3, MISP, FXYD2, BCAM, RP1-4G17.5, TM4SF5, VDAC2, SLC67A1, GMDS, LRRC14, PACSIN2, ISX, PKIB, PLEKHJ1, MYO7B, PDE1C, RHOC, C1orf210, PGAP4,
ATP6V0B, PLEKHG6, B3GNT7, RHPN2, ALDH18A1, LGALS3, LRRC66, TMEM273, EMC7, ERICH5, ELMO3, CIAPIN1, SMIM31, PTPRM, P4HTM, ANKRD29, RASSF6, TCF25, AGR2, PRDM16, LARP4B, CLDN5, ARFIP2, IRX3, PRKCSH,
SLCO2A1, TSPAN3, SCAMP2, HID1, ATP1A1, MTND4P26, ABHD3, OAT, NSUN7, CTD-2575K13.6, LPAR2, HM13, EPHB3, SACK1E, SCAMP4, CLEC18C, TMED4, TBC1D2, SEMA5B, UNC13B, RIPK3, CARD10, PIGT, MVP, PDIA3,
TCF24, CRELD1, MS4A8, KRT83, WFDC2, FAM177B, TUBG2, HLA-DQB2, CCDC22, FZD8, CASP9, KIF21B, PKDCC, CRYBG2, PLVAP, MANSC1, SLC18B1, OVOL1, NCCRP1, CHMP1A, GDF15, TM4SF4, TMEM92, PUDP, DDOST,
HEPH, DEFA10P, TMEM161A, KIFC2, CNTN1, ESRP1, SSR4, GALNS, SAT1, LLGL2, CRELD2, C1QL1, SIK1, CRB3, LAD1, CYCSP34, APRT, GIPR, PRDX4, BAIAP2L1, DNAJB11, ZG16, MST1R, FAM234A, PDK4
